Organism: Caenorhabditis elegans
Source: Gene Ontology annotations
Aspect: biological process
Evidence codes: IDA direct assay; IEA electronic annotation

Genes annotated directly (2):
- gmd-2: involved in, IDA PMID:16650000; IEA
- bre-1: involved in, IDA PMID:16650000; IEA

Further genes annotated to more specific terms (5):
C05C8.7 F52B11.2 tag-335 ZK632.4 ger-1

GO term: GDP-mannose metabolic process
The chemical reactions and pathways involving GDP-mannose, a substance composed of mannose in glycosidic linkage with guanosine diphosphate.
Identifier: GO:0019673
Synonyms: GDP-mannose metabolism
Parent terms: is a nucleotide-sugar metabolic process
Child terms with annotated genes: GDP-mannose biosynthetic process (4); 'de novo' GDP-L-fucose biosynthetic process (3)
